Organism: Homo sapiens
Source: Harmonizome dataset CCLE Cell Line Gene Expression Profiles
Set type: cell line
Association: gene-cell line associations by differential expression of gene across cell lines
Measurement: gene expression by microarray

High expression (214):
ENTR1 DDX31 ACKR3 IARS1 ANKLE2 PHF1 ERAL1 SNHG28 ZNF225 RNF216 TASOR MAFK ZNF222 FOXK1 COL7A1 TTC29 KLHL28 DRC11 DDX43 TRIM48 FAM220A ULK1 NUFIP2 ABL1 RELB
LOC100132891 CEBPG BEAN1 PGM2L1 MORC2 ZNF383 DCUN1D4 KRT17 GRAMD1A ZNF224 DPY19L1P1 NAMPT ATXN1 KRT34 ZNF451 VPS13A DGKD SYCP2L DCAF10 SLC7A11 MEOX1 ZNF112 AARS1 GTPBP2 RPS16
LTBP4 MIR23AHG RXRB CFAP69 ZNF285 LTF MACF1 OOEP CLTCL1 LOC100507557 LEMD2 DAGLB FLJ31104 ZNF875 NELFB SLC25A37 FNBP4 DST LOC100506469 ZNF146 IL31RA HDAC4 DYNC1LI2 SUPT5H ZNF12
CCDC93 FBXO30 ECPAS NCF2 TIPARP SH3BGR IRGQ GCNA SLCO1B3 CAMTA2 NLN FLNA PDLIM4 HOATZ CUTC ZFP42 SNHG12 PTPRK ZNF501 PDPR CLOCK GPATCH1 KCTD15 ZNF45 GARS1
MPLKIP MAPKAPK5-AS1 CRTAM TMEM42 TRAF2 HAS1 KHDC4 SMIM43 RBM24 EXOSC5 RELA URI1 P4HA3 TSC22D1 THAP2 RAC1 RPL32P3 ZNF585A MTCL1 PAFAH1B2 KLF9 ME3 KCNJ12 ZNF260 COX19
LOC401317 FOXF2 ZFAND1 BLTP3A SIM2 SCARA5 HIVEP1 ZFP91 COL6A3 NOL8 KISS1 FAM24B IL6 FAM50B ZNF605 FBXO11 BIRC2 PLA2G4C ATG16L1 IL11 LRRFIP1 PREPL ANKZF1 LOC100130691 KIRREL3
PSAT1 LOC284080 XPO5 BTG4 TJP1 RLF PPP1R26 ZNF226 LOC100268168 LIN37 ZSCAN9 ZNF34 MYLK4 DDX10 TRPC1 SIN3B HEATR6 MEGF8 ZNF30 TRIP12 RSPH3 AMMECR1L FKTN LINC00208 RABGEF1
AP2A2 ASPH PABPC4 SYTL3 YARS1 FPR3 CCDC17 DIO3OS GFAP PAPPA MED19 USP40 EDN1 ATG9A TMEM245 TNFAIP1 SPX ZRANB1 FOXD1 CDYL SLC35F3 CDC37L1 TRIB3 GARRE1 ERCC3
POPDC1-AS1 TVP23A POLR1HASP KRT86 LRRC2 FOXJ3 MLPH EIF3B SNHG1 ARHGEF1 QSOX2 ARHGEF10 EFR3A PFKP

Low expression (378):
NDUFA3, CALM3, ANO5, SRSF7, EXTL1, CLN6, SKIC8, COMMD4, PDRG1, GYS1, SNRPD1, SRP14, TRBV25-1, PSMA7, PDIA3, CXCL12, CP, ROMO1, NDUFB11, GUK1, KRT3, SAMD15, CNTNAP2, HADH, NKAIN1,
ANKRD39, PPP4R3C, HPN, HSD17B10, BMP3, JMJD4, PRB3, LEO1, RPN2, HNRNPL, STMP1, FIBP, PIGP, OST4, GRK6, NTN1, MRPS11, ATP5ME, PNKP, CST5, CDH26, LILRA3, APEX2, RALY, YWHAB,
MRPL23, TLX3, STMN2, C20orf144, DBI, PCLAF, ERH, RBX1, GSS, RRM2, CABLES2, EFCAB11, ALOX15, TXN2, POMP, HIGD1B, SNRNP25, HMGCLL1, GEN1, POLR3H, SMIM7, CCKBR, MRPL20, BLOC1S1, SPATA1,
MICOS10, GINS2, TAS2R9, H3C3, MRPS18C, SEC11C, EIF4EBP2, SEM1, CHMP6, LOC100130452, DUT, LOC100507634, AGXT2, PCYT2, MUCL3, CECR7, LSM3, H4C2, PCBP2, FAM47C, NDUFS1, CENPM, ANGPTL3, SELENOF, KIF25-AS1,
CPA5, MYO3B, DDX6, TMEM266, ADCY10, GPR45, CCDC121, ABCB10, TOP1, SEC22B, NAA38, HSD3B1, CTBP1-DT, OTX2, GPR87, ARHGAP36, PGP, LPP-AS2, RPL27A, MYO3A, FIGLA, U2AF2, EGR4, SLC25A47, CNKSR2,
WFDC13, ADAMTS17, SCAMP2, CHAD, C4orf17, ATP5MC3, MAPK11, COX8A, PAPSS1, LSM14B, SNRPD2, VRK3, BMX, CPO, PATE1, KLKB1, IQCF4P, TIMM17B, SMDT1, LRTM3, COX5A, ZFY-AS1, FLT1, CMKLR1, ALYREF,
RHCE, YWHAH-AS1, TSR2, SRL, MRPL53, SLC6A11, M1AP, STUM, MYRIP, NOL4, PCYT1B, COMP, DFFA, UQCRQ, LOC100505716, EDA, NLGN4X, PDYN, KLRC4, PIGU, BHLHE23, NOX1, RIBC1, FGB, ANKRD30BL,
SYT8, DLGAP3, GNAT3, SCP2D1, GPR132, LOC100507562, TRAPPC2L, LHFPL1, LOC93432, ACAD9, CYP4F8, METTL18, FAM217B, LDHD, ATP5MF, NDUFB1, IRF8, KRT6C, NDUFB2, ADRA1D, TRAV25, DLG4, PSG3, ARF3, MAPRE1,
IL36RN, PPP1R17, GAST, CYP3A43, CSTF1, ESM1, LINC00619, GAB4, PGAM2, EIF4E, ZSCAN23, KNSTRN, CCDC89, PTTG2, CFAP126, FH, TMSB4Y, SLITRK3, GMPR2, PSMA4, WDR77, GHSR, AKR7A2, UPRT, CNPY2,
SDF2L1, PREB, TGS1, FGF6, NDUFA7, ATP5PB, ACTL6B, ESPN, RASL11A, GJD4, RUBCNL, DPP3, PFDN4, SLC35A2, KRT13, MAGEC3, GRIK2, ZWINT, UXT, AMELY, AKR7A3, ISLR, FUNDC1, GATD3, GRAP2,
NDUFAF3, FUS, AKAP14, ARFRP1, LINC00092, CACNA1E, ZDHHC12, LOC100506047, ENHO, EPS15L1, SLC6A20, USO1, MYBPH, CST2, SNRPD3, C21orf58, LOC100506406, PDIA6, PDE11A, SNRPF, LINC02716, CST9, SFXN2, TMEM106C, CRYBB2,
DHX34, CYP3A7, PSMA5, MOCS3, SLC5A7, VAPB, EMILIN1, SLC30A2, PKD1L1-AS1, LOC100506388, LOC441204, MAZ, GLYATL1, NOVA2, SLC25A11, SERPINA4, TYMS, RBP3, TTC22, SPHK2, GEMIN6, LOC100506125, YY2, MRPL11, MDM2,
CDC25A, H2AZ1, SSBP1, CLCA2, CATSPERB, B4GALT7, SCGB3A2, FAP, ZWILCH, MARCHF8, GATA4, OR7A10, PLAGL2, SF3B6, CCL22, PHKA1-AS1, TTC41P, ZDHHC8BP, MAGEB4, NDUFAF8, NAGA, UTP3, EIPR1, MUC1, FBXO15,
PLVAP, C2orf80, NXF3, PCDHAC1, NTRK2, MESD, IVD, CFAP119, TOMM40L, ABCB11, DYNLRB1, GRIN3A, PRC1, PIK3CD-AS1, NDUFA13, LAMTOR3, IGLV6-57, RPS6KA6, CTDSP2, LRRC55, CACNG2, TMPRSS2, LINC00687, RAE1, RAD51,
GYPE, MPI, MYBL2, RBM45, TSLIG3B, ADM2, ETFA, PDE1A, ZG16, AHSP, CIAO2A, ADGRB1, HHLA1, TMEM141, NUP58, SFXN1, LOC100129361, LOC1720, TIPE2, PAXBP1-AS1, ADAM11, SNF8, LOC440117, DAO, ITFG2,
SLC51B, PFKL, SPG21

Set: LXF289
